Organism: Arabidopsis thaliana
Source: Gene Ontology annotations
Aspect: biological process
Evidence codes: IMP mutant phenotype

Genes annotated directly (1):
- SUB (Leucine-rich repeat protein kinase family protein): acts upstream of or within, IMP PMID:15618487

GO term: positive regulation of atrichoblast fate specification
Any process that induces or promotes atrichoblast fate specification.
Identifier: GO:0010059
Synonyms: up regulation of atrichoblast fate; up-regulation of atrichoblast fate; upregulation of atrichoblast fate
Parent terms: is a regulation of atrichoblast fate specification; is a positive regulation of cell fate specification; is a positive regulation of plant epidermal cell differentiation
Regulates: positively regulates atrichoblast fate specification
